BAZ1B
Homo sapiens, Harmonizome dataset KEA Substrates of Kinases

bromodomain adjacent to zinc finger domain, 1B. This gene encodes a member of the bromodomain protein family. The bromodomain is a structural motif characteristic of proteins involved in chromatin-dependent regulation of transcription. This gene is deleted in Williams-Beuren syndrome, a developmental disorder caused by deletion of multiple genes at 7q11.23. [provided by RefSeq, Jul 2008] (NCBI Entrez Gene Database, 9031)

Link: http://www.ncbi.nlm.nih.gov/gene/9031
Set type: kinase
Association: substrate-kinase associations from low-throughput or high-throughput phosphoproteomics data
Measurement: association by data aggregation

Genes (1):
H2AX
